Gene list: Fatal infantile hypertonic myofibrillar myopathy ORPHA:280553
Species: Homo sapiens
Database: Enrichr library Orphanet Augmented 2021
Set type: genes associated with a disease
Resource: http://www.orphadata.org/

Genes (101):
- HSPB6 (heat shock protein family B (small) member 6)
- PLSCR4 (phospholipid scramblase 4)
- COL12A1 (collagen type XII alpha 1 chain)
- GPRC5B (G protein-coupled receptor class C group 5 member B)
- POSTN (periostin)
- CHST3 (carbohydrate sulfotransferase 3)
- PCDHB4 (protocadherin beta 4)
- SGCD (sarcoglycan delta)
- SCARA3 (scavenger receptor class A member 3)
- COX7A1 (cytochrome c oxidase subunit 7A1)
- PDZRN3 (PDZ domain containing ring finger 3)
- PTH1R (parathyroid hormone 1 receptor)
- EFS (embryonal Fyn-associated substrate)
- DOK5 (docking protein 5)
- SPARCL1 (SPARC like 1)
- CDH11 (cadherin 11)
- PCDHGC3 (protocadherin gamma subfamily C, 3)
- CPE (carboxypeptidase E)
- PLPP3 (phospholipid phosphatase 3)
- PRICKLE2 (prickle planar cell polarity protein 2)
- SVEP1 (sushi, von Willebrand factor type A, EGF and pentraxin domain containing 1)
- PARVA (parvin alpha)
- DENND2B (DENN domain containing 2B)
- TMEM47 (transmembrane protein 47)
- BGN (biglycan)
- C1QTNF5 (C1q and TNF related 5)
- THBS2 (thrombospondin 2)
- FRZB (frizzled related protein)
- DDR2 (discoidin domain receptor tyrosine kinase 2)
- PDE1A (phosphodiesterase 1A)
- ANGPTL2 (angiopoietin like 2)
- HTRA1 (HtrA serine peptidase 1)
- COL1A2 (collagen type I alpha 2 chain)
- COL4A1 (collagen type IV alpha 1 chain)
- ID4 (inhibitor of DNA binding 4)
- DIXDC1 (DIX domain containing 1)
- DCN (decorin)
- SOD3 (superoxide dismutase 3)
- APOD (apolipoprotein D)
- CRYAB (crystallin alpha B)
- FNDC4 (fibronectin type III domain containing 4)
- C1R (complement C1r)
- CNTN3 (contactin 3)
- ABCA8 (ATP binding cassette subfamily A member 8)
- CACNA2D1 (calcium voltage-gated channel auxiliary subunit alpha2delta 1)
- ISLR (immunoglobulin superfamily containing leucine rich repeat)
- AGT (angiotensinogen)
- THY1 (Thy-1 cell surface antigen)
- PHLDB1 (pleckstrin homology like domain family B member 1)
- CAP2 (cyclase associated actin cytoskeleton regulatory protein 2)
- BOC (BOC cell adhesion associated, oncogene regulated)
- GJA1 (gap junction protein alpha 1)
- ATP1A2 (ATPase Na+/K+ transporting subunit alpha 2)
- COL5A2 (collagen type V alpha 2 chain)
- COL4A2 (collagen type IV alpha 2 chain)
- HSPB8 (heat shock protein family B (small) member 8)
- PCDHGA2 (protocadherin gamma subfamily A, 2)
- PDGFRA (platelet derived growth factor receptor alpha)
- DKK3 (dickkopf Wnt signaling pathway inhibitor 3)
- DAAM2 (dishevelled associated activator of morphogenesis 2)
- LUM (lumican)
- TIMP3 (TIMP metallopeptidase inhibitor 3)
- PRRX1 (paired related homeobox 1)
- FGF1 (fibroblast growth factor 1)
- C1S (complement C1s)
- FBXL7 (F-box and leucine rich repeat protein 7)
- MPDZ (multiple PDZ domain crumbs cell polarity complex component)
- LMOD1 (leiomodin 1)
- ANK2 (ankyrin 2)
- FMOD (fibromodulin)
- PTPN21 (protein tyrosine phosphatase non-receptor type 21)
- COL3A1 (collagen type III alpha 1 chain)
- GALNT15 (polypeptide N-acetylgalactosaminyltransferase 15)
- CALD1 (caldesmon 1)
- PPP1R3C (protein phosphatase 1 regulatory subunit 3C)
- IGFBP5 (insulin like growth factor binding protein 5)
- NTM (neurotrimin)
- HSPA12A (heat shock protein family A (Hsp70) member 12A)
- HSPB2 (heat shock protein family B (small) member 2)
- EFEMP1 (EGF-like fibulin extracellular matrix protein 1)
- RCAN2 (regulator of calcineurin 2)
- RASL12 (RAS like family 12)
- LIFR (LIF receptor subunit alpha)
- HSPB7 (heat shock protein family B (small) member 7)
- LIMCH1 (LIM and calponin homology domains 1)
- LHFPL6 (LHFPL tetraspan subfamily member 6)
- NFASC (neurofascin)
- LAMA2 (laminin subunit alpha 2)
- PAMR1 (peptidase domain containing associated with muscle regeneration 1)
- PTN (pleiotrophin)
- SORBS1 (sorbin and SH3 domain containing 1)
- ANTXR1 (ANTXR cell adhesion molecule 1)
- DPT (dermatopontin)
- FIBIN (fin bud initiation factor homolog)
- SYNPO (synaptopodin)
- TNS2 (tensin 2)
- TCEAL7 (transcription elongation factor A like 7)
- FAM13C (family with sequence similarity 13 member C)
- COL16A1 (collagen type XVI alpha 1 chain)
- AQP1 (aquaporin 1 (Colton blood group))
- ADGRL4 (adhesion G protein-coupled receptor L4)
